GO term: tooth eruption
Species: Mus musculus
Database: Gene Ontology annotations
Description: The tooth development process in which the teeth enter the mouth and become visible.
Identifier: GO:0044691
Parent terms: is a animal gross anatomical part developmental process; part of odontogenesis
Aspect: biological process
Evidence codes: IEA electronic annotation; IMP mutant phenotype; ISO sequence orthology

Genes annotated directly (6):
- Ift80 (intraflagellar transport 80): acts upstream of or within, IMP PMID:30683845
- Snx10 (sorting nexin 10): acts upstream of or within, IMP PMID:25811986
- Fam20a (FAM20A, golgi associated secretory pathway pseudokinase): involved in, IEA; ISO
- Tnfsf11 (tumor necrosis factor (ligand) superfamily, member 11): acts upstream of or within, IMP PMID:26234751
- Tcirg1 (T cell, immune regulator 1, ATPase, H+ transporting, lysosomal V0 protein A3): acts upstream of or within, IMP PMID:22245629
- Ccdc154 (coiled-coil domain containing 154): acts upstream of or within, IMP PMID:20121924
